Gene list: Soft Drusen
Species: Homo sapiens
Database: Harmonizome dataset DisGeNET Gene-Disease Associations
Link: https://www.disgenet.org/browser/0/1/0/C1720452
Set type: disease
Association: gene-disease associations curated from genetic association studies
Measurement: genetic association by data aggregation from genome-wide association and other genetic association studies

Genes (9):
- AMD1 (adenosylmethionine decarboxylase 1)
- APOA1 (apolipoprotein A1)
- APOE (apolipoprotein E)
- ARMS2 (age-related maculopathy susceptibility 2)
- CFH (complement factor H)
- KERA (keratocan)
- LUM (lumican)
- PLXNA2 (plexin A2)
- VTN (vitronectin)
